orexin/hypocretin signaling pathway via orexin/hypocretin receptor 1
Rattus norvegicus, Rat Genome Database Pathway Ontology annotations

Orexin/hypocretin signaling through receptor 1 couples to Galphaq class of G proteins. Orexin/hypocretin receptor 1 primarily binds orexin A. Orexin A and B are derived from prepro-orexin precursor.

Identifier: PW:0000585
Parent terms: is a orexin/hypocretin signaling pathway
Evidence codes: IDA direct assay; IMP mutant phenotype

Genes annotated directly (3):
- Gnaq (G protein subunit alpha q): IMP PMID:12890892
- Hcrt (hypocretin neuropeptide precursor): IDA PMID:12890892
- Hcrtr1 (hypocretin receptor 1): IDA PMID:12890892
